left/right axis specification
Drosophila melanogaster, Gene Ontology annotations

The establishment, maintenance and elaboration of the left/right axis. The left/right axis is defined by a line that runs orthogonal to both the anterior/posterior and dorsal/ventral axes. Each side is defined from the viewpoint of the organism rather of the observer (as per anatomical axes).

Identifier: GO:0070986
Synonyms: left-right axis specification
Parent terms: is a axis specification; part of left/right pattern formation
Aspect: biological process
Evidence codes: IMP mutant phenotype

Genes annotated directly (1):
- zip (zipper): involved in, IMP PMID:20553709
